# Diffuse Large-B-Cell Lymphoma ABC Subtype

Organism: Homo sapiens
Source: Enrichr library Elsevier Pathway Collection
Set type: genes taking part in a curated pathway
Resource: http://www.transgene.ru/disease-pathways/

Genes (48):
- ATR (ATR checkpoint kinase)
- NFKBIZ (NFKB inhibitor zeta)
- BTK (Bruton tyrosine kinase)
- MTOR (mechanistic target of rapamycin kinase)
- IRF4 (interferon regulatory factor 4)
- NFATC1 (nuclear factor of activated T cells 1)
- TLR2 (toll like receptor 2)
- CHEK1 (checkpoint kinase 1)
- TP53 (tumor protein p53)
- TRAF6 (TNF receptor associated factor 6)
- PRDM1 (PR/SET domain 1)
- TLR1 (toll like receptor 1)
- BCL10 (BCL10 immune signaling adaptor)
- CARD11 (caspase recruitment domain family member 11)
- IL6 (interleukin 6)
- PDPK1 (3-phosphoinositide dependent protein kinase 1)
- BCL2L1 (BCL2 like 1)
- IL10RA (interleukin 10 receptor subunit alpha)
- BCL2 (BCL2 apoptosis regulator)
- MAP3K7 (mitogen-activated protein kinase kinase kinase 7)
- ITPR1 (inositol 1,4,5-trisphosphate receptor type 1)
- SYK (spleen associated tyrosine kinase)
- CD79B (CD79b molecule)
- LYN (LYN proto-oncogene, Src family tyrosine kinase)
- PLCG2 (phospholipase C gamma 2)
- BCL6 (BCL6 transcription repressor)
- CDKN2A (cyclin dependent kinase inhibitor 2A)
- MALT1 (MALT1 paracaspase)
- SPIB (Spi-B transcription factor)
- AKT1 (AKT serine/threonine kinase 1)
- BAX (BCL2 associated X, apoptosis regulator)
- NFKBIA (NFKB inhibitor alpha)
- BIRC5 (baculoviral IAP repeat containing 5)
- JAK2 (Janus kinase 2)
- IRAK4 (interleukin 1 receptor associated kinase 4)
- JAK1 (Janus kinase 1)
- CDKN2B (cyclin dependent kinase inhibitor 2B)
- TIRAP (TIR domain containing adaptor protein)
- STAT3 (signal transducer and activator of transcription 3)
- CASP9 (caspase 9)
- FOXP1 (forkhead box P1)
- TNFAIP3 (TNF alpha induced protein 3)
- IRAK1 (interleukin 1 receptor associated kinase 1)
- IL6R (interleukin 6 receptor)
- IL10 (interleukin 10)
- CD79A (CD79a molecule)
- MYD88 (MYD88 innate immune signal transduction adaptor)
- MCL1 (MCL1 apoptosis regulator, BCL2 family member)
